Structure: GABAergic neuron
Species: Danio rerio
Database: Alliance of Genome Resources curated wild-type expression
Description: A neuron that uses GABA as a vesicular neurotransmitter.
Identifier: ZFA:0009276
Synonyms: GABAergic neurons
Parent terms: is a neuron
Aspect: zebrafish anatomy

Genes expressed here (7):
- cdh23 (cadherin related 23): (Juvenile:Days 30-44, RNA in situ) PMID:22977299
- gad1b (glutamate decarboxylase 1b): (Larval:Day 5, RNA in situ) PMID:26865608; (Hatching:Long-pec, RNA in situ) PMID:32197942; 9 more
- gad2 (glutamate decarboxylase 2): (Hatching:Long-pec, RNA in situ) PMID:27553035
- nts (neurotensin): (Hatching:Long-pec, RNA in situ) PMID:25421126; (Adult, RNA in situ) PMID:25421126
- qrfprb (pyroglutamylated RFamide peptide receptor b): (Larval:Day 5, RNA in situ) PMID:26865608
- urp1 (urotensin-related peptide 1): (Pharyngula:Prim-5, RNA in situ) PMID:25781313
- urp2 (urotensin II-related peptide): (Pharyngula:Prim-5, RNA in situ) PMID:25781313
